Compound: compound 7 [PMID: 31955578]
Species: Homo sapiens
Database: Probes & Drugs

Targets (8):
- ATM (ATM serine/threonine kinase): cellular pActivity 7.7
- ATR (ATR checkpoint kinase): biochemical pActivity 6.41; cellular pActivity 6.41
- CYP3A4 (cytochrome P450 family 3 subfamily A member 4): biochemical pActivity 4.48
- MTOR (mechanistic target of rapamycin kinase): inhibitor; biochemical pActivity 8.25; cellular pActivity 8.28
- PDE4D (phosphodiesterase 4D): biochemical pActivity 6.68
- PIK3CA (phosphatidylinositol-4,5-bisphosphate 3-kinase catalytic subunit alpha): inhibitor; biochemical pActivity 5.66
- PIK3CD (phosphatidylinositol-4,5-bisphosphate 3-kinase catalytic subunit delta): inhibitor; biochemical pActivity 5.77
- PRKDC (protein kinase, DNA-activated, catalytic subunit): biochemical pActivity 5.89
